Pseudomonas fluorescens bv. A: curated Gene Ontology annotations
Source: UniProt-GOA
Evidence codes: EXP inferred from experiment

asparaginase activity (molecular function, GO:0004067)
- ansB (Glutaminase-asparaginase): enables, EXP PMID:10499283

glutaminase activity (molecular function, GO:0004359)
- ansB: enables, EXP PMID:10499283

periplasmic space (cellular component, GO:0042597)
- ansB: located in, EXP PMID:10499283
